Transcription factor: ZNF813 (zinc finger protein 813)
Species: Homo sapiens
Database: ChEA3 tissue library, innate immunity
Content: genes co-expressed with the factor in samples of this tissue

Co-expressed genes (300):
RP3-370M22.8, RPL7AP2, RP11-193H5.8, RPEP4, AC074338.4, USP17L7, ACTG1P22, RP11-645C24.6, RP11-60E8.3, DEFB135, RP11-147L13.7, RP11-98D18.7, AC002519.6, CTD-2036J7.1, RP11-793H4.1, H1-9P, AC005776.1, AKR1B10P2, SUSD5, HMGB1P9, EVX2, ZNF807P, MT1P3, AC098831.4, RP11-1212A22.7,
USP17L23, CTD-3233P19.8, KLHL31, RPEL1, RP11-67P15.1, RPS4XP9, RP11-763B22.7, OACYLP, PFN1P3, PCDHGA7, RP11-190C22.1, SHISA8, POU5F2, RP11-391L3.5, BRI3BPP1, RP11-420K14.6, RP11-342M3.2, AC002075.4, SGCA, EIF3LP2, AC108938.5, RP11-111F5.2, HSFY1, IFNWP2, RP3-399J4.4,
JMJD7-PLA2G4B, RPL23AP3, MESP1, PLGLB2, BMS1P16, IGHV3-53, RPL12P29, TACR1, RP11-295B17.6, INSC, ZNF75D, RP11-539G18.1, ITPRID1, CTD-3145H4.1, SLC4A9, ABCB11, TNPO1P1, TRIM60P18, NPM1P34, DAAM2, DHFR2, P2RX5, FBXL4, SDR16C6P, UGT1A7,
ZNF454, TMSB10P1, SLC35C1, RP11-318G8.2, TEKT3, RP11-311P8.2, SPAAR, SELE, HMCN2, ZNF587P1, ULK4P2, RPL21P39, UGT2B7, PNLIPP1, GPR18, ELMOD3, FBXO40, ERMARD, YBX1P10, AC009487.6, PLGLB1, FAM163A, FGF22, CCDC73, FTLP6,
TSSK3, RP11-219A15.1, SMARCAL1, KATNB1, DUX4L37, RPL23AP2, C1orf210, USP26, RPL21P33, RPL9P7, NTN5, USP17L2, RP11-177B4.1, RPL5P3, IGHV1-24, RP11-687F6.4, RPL7AP30, FRMPD3, TOE1, AKAP19, RPS11P5, CCDC141, PDK2, SLC25A26, SCML4,
RP11-367G18.2, ZFP37, RP11-680E19.1, AP1G2, RP11-692N5.2, CTSE, CD79B, ASMT, RPL21P122, SLC41A3, WDSUB1, EEF1A1P3, TMPRSS11BNL, LYPD6B, RPL7P44, ST6GAL1, GRM7, TTC27, BARX2, RP11-889L3.1, ZNF468, DENND6A, LMNTD1, CCDC192, RP4-635E18.9,
RP11-1305N21.3, B3GLCT, IGHG1, IMPG2, TMEM154, TSSK2, EFHC2, EDRF1, DUX4L50, AC013474.4, HTR3B, RPL10P3, PFN1P2, AGBL1, RP11-927P21.7, MIA2, SLC22A9, ZNF662, CROCCP2, PDCD2, AC006386.1, AC012005.1, RP11-351I24.3, CASQ2, BRAT1,
RPL21P7, SPATA3, PRMT8, RP3-393P12.1, KLK7, CFAP299, RAD9B, RP11-927P21.5, CCDC81, DPH6, NR2C1, BP-21201H5.1, RP13-93L13.2, FTLP10, AC063976.7, SULT1E1, ABHD12B, SLC1A1, PFN1P8, VWA7, TMEM239, TAS2R4, RP11-848G14.2, CELA3B, KIAA1755,
SSPN, RHOXF2, AC009967.3, RP11-34P1.1, RP5-1000K24.2, DHRS12, WNK4, AP4B1, CLDN10, RC3H2, TRBJ2-7, NIF3L1, SIPA1L3, TMEM210, AC107081.1, PAEP, LTV1, DYNC1I1, RP11-402P6.15, PARGP1, TLR9, LINC00674, CLLU1, TMCO4, CRTC3,
CPB1, RSPH10B2, CHMP4C, RFT1, DNAJC28, RSPH10B, ZNF430, NUGGC, SACK1C, C3orf86P, CTCFL, AL513412.1, SSX5, PALS2, RP11-566K19.12, AC019109.1, PTPRB, RP11-134E15.2, TNFRSF13C, MTND4P30, SLC7A9, COL20A1, RPL18AP15, ZNF836, ASB4,
ODCP, SLC26A8, ST8SIA6, CDKL1, LURAP1, MOG, DCAF5, TEX35, RP11-849H4.2, L1TD1, RP11-56B16.2, PROCA1, NPAP1P3, ZNF236, BTN2A2, BEND7, SHC1P2, BHMT2, AC004980.9, CEP57L1, PHB1P20, KLC3, NIP7, IGHVII-23-1, SYK,
C2orf15, IL16, ATP5MGL, TLCD4, ZSCAN25, TMEM40, CCT6A2P, PDILT, WDR97, KCNJ16, RP13-104F24.1, NPC1L1, NUAK2, IGHD, AL049794.1, SLC30A10, GP2, SUN3, MYPN, RP11-1023L17.1, POU5F1B, SLA, SOWAHD, DCDC1, C10orf67
